# Thap3 (THAP domain containing, apoptosis associated protein 3)

Organism: Mus musculus
Source: DoRothEA, low-confidence levels D and E
Confidence scale: A (highest, curated) to E (lowest, predicted from motifs or co-expression)

Confidence E, positive mode of regulation (482):
Tbc1d17, Abhd8, Epor, Ddah2, Rnf208, Mzt2, Commd6, Tmem216, Commd7, Fastk, Tmem256, Aip, Aup1, Ddrgk1, Aaas, Dnal4, Eaf1, Unc45a, Cxxc1, Pigw, Rras, Daxx, Selenow, Sh2b1, Syngr1,
Thap11, Inf2, Gsdmd, 2310033P09Rik, Mrps26, Nfatc4, Apba3, Pias4, Smap1, Elp5, Nelfa, Dcp1b, Tmub1, Scamp3, Mcrip1, Cyhr1, Bola1, Dtnbp1, Pin1, Mplkip, Naa10, Lin7b, Zfp282, Tbx19, Scnm1,
Hdac5, Unc119, Fkbp2, Mrpl43, Timm29, Zfp719, Acbd4, Acot8, Zfp78, Hoxb2, Zbtb48, Zfp688, Spin2g, Tmem223, Zfp346, Coq9, Usp20, Pcgf1, Hsf1, Acd, Trmt112, Kat2a, Zfp524, Zfand2b, Vps26b,
Tmem219, Vps28, Rbm12, Ranbp3, Slc35e2, Zfp13, Cfap298, Pacs2, Prr14, Mill1, Dhps, Tbx6, Fdx2, Vkorc1, Usp21, Nprl3, Mphosph8, Maf1, Ypel3, 2310011J03Rik, Ccdc12, Slc26a6, Cdipt, Rnf113a1, Elmod3,
Nol3, Pou6f1, Tmem205, Ocel1, Tssc4, Rp9, Gtf3c5, Ptov1, Sugp1, Ints15, Gps1, Rfxank, Crtc2, Plekhf1, Eef1d, Zfp358, Klc1, Hsd17b1, Tecr, Stub1, Midn, Tmem147, Rpusd3, Rrp8, Clk3,
Emc9, Uckl1, Sf3a2, Dnajc19, Rsad1, Nupr1, Sgms2, Leng1, Rnf113a2, Cdc34b, Ccdc61, Cldn15, Tmem240, Gfer, Fbxo46, Inpp5e, Ciz1, Grcc10, Smg9, Tmem42, Mrpl34, Naxd, Kctd6, Cdpf1, Mllt1,
Nfkbil1, Swi5, Paxx, Tmem11, Spindoc, Klc2, Mob2, Nelfb, Pfdn5, Poll, Zfp691, Hax1, Anapc16, Rab11b, Vps4a, Rexo4, Smug1, Fbxo42, Ap2a2, Sox12, Tubd1, Enkd1, Nrf1, Zfp512, Zswim7,
Mypop, Nisch, Dedd2, Ubac1, Psmc5, Ddit3, Zfp386, Max, Mus81, Trp53i13, Smarcd3, Spin2e, Ubxn6, Trappc2l, Dpp7, Cops7b, Creld1, Usf2, Nol12, Fxr2, Polr2h, Cdc26, Itgae, Myg1, Sipa1,
Eci1, Mrps34, Gnptg, Csnk1a1, Npc1l1, B3gat3, Kyat1, Coa8, Whamm, Pygo2, Wdr13, Nras, Nenf, Copa, Wdr83, Pdcd7, Ctu1, Ptdss2, Ubox5, Zfp637, Tsc22d4, Creb3, Spin2f, Preb, Pef1,
Ppp2r2d, Hemk2, Pdrg1, Ccs, Mtrfr, Polrmt, Ccdc102a, Ucn, Abtb1, Pqbp1, Taz, Tmem91, Sat2, Ccnyl1, Mettl26, Trim28, Smim7, Phpt1, Gdpd3, Lysmd1, Safb2, Ndufb4, Naaladl1, Brat1, Pmm2,
Ankrd54, Ankrd23, Poldip3, Tbc1d10b, Thap7, Eif3g, Safb, Ranbp10, Cdc34, Rbck1, Ing4, Tbkbp1, Nprl2, Ndufs7, Nubp2, Fkbp8, Tsnaxip1, Borcs6, AU022252, Smim26, Tmem161a, Rpl13, Xkr8, Mrgbp, D5Ertd579e,
Ring1, Stx16, Xylt2, Znhit1, Ankrd13b, Atg4b, Sirt2, Nt5c3b, Cby1, Hras, Slc27a1, Plekhj1, Oaz1, Rangrf, Ppp2r5d, Ndufa13, Prrt1, Brf1, Parp10, Mrpl38, Nsmce1, Tfeb, Fam234a, Chst12, Mrps31,
Plekhn1, Rps19bp1, Bricd5, Pspn, Tada3, Dpm3, Pcid2, Mettl25b, Eid2b, Ppp1r16a, Hdhd3, Uck1, Sertad3, Ctbp1, Htra2, Gdi1, Def8, Rnaseh2c, B020011L13Rik, Trmu, Micos10, Cops9, Nosip, Cwc15, Chchd1,
Trappc3, Gkap1, Sdhaf1, Cops6, Rnf215, Irf4, Hexd, Arl2, Thyn1, Hdac10, Zfp2, Tjap1, Tnfsf12, Hscb, Ecsit, Zfp692, D8Ertd738e, Zfp638, Actr1b, Fam89b, Tab1, Plekhh3, Sharpin, Tubg2, Ogfr,
Lemd2, Mbd3, Fgf17, Ube2j2, Miga2, Bod1, Zfp511, Adck5, 2410004B18Rik, Btbd2, Fam3a, Use1, Spin2d, Gnrh1, Rad52, Ighmbp2, Serpinb8, Mrpl46, Mettl21a, Uqcc3, Hikeshi, Zfp174, Fmc1, Mill2, Ints11,
Ccdc174, Nme3, Usp35, Banp, Gas6, Cuedc2, Flt3l, Cptp, Elof1, Ppp2r5b, Mgmt, Stk25, Tmem129, Tbc1d20, Sgta, Stx8, Vegfb, Parp16, Hinfp, Tcea2, Orai3, Slc25a5, Six5, Igip, Bad,
Xrcc1, Mettl23, Cnot3, Czib, P4htm, Ssna1, Ubald1, Ndufs8, Mrpl55, Vps72, Nudt16l1, Ssty2, Agap3, Dgcr6, Tfpt, Ccdc22, AI837181, Dtx3, Mtg2, Thap4, Sirt4, Atraid, Spout1, Ssty1, Ankrd13d,
1700030K09Rik, Kat8, Pierce2, Pank4, Babam1, Chchd6, Sgsm3, Irf3, Rgs12, Nr2c2ap, 2300009A05Rik, Entrep3, Rce1, Nthl1, Dnajb2, Zfp768, Tmem81, Zfp141, Wdr83os, Cltc, Vps37d, Ndufb8, Zfp444, 2510002D24Rik, Pin1rt1,
Vrk3, Zfyve19, Fbxl15, Eepd1, Rbm10, Kptn, Rfng, Svbp, Pex6, Rgl2, Ap4m1, Cenpt, Lsm10, Lamtor4, Specc1l, 3110040N11Rik, Sirt6, Trappc10, Rassf1, Stard3, Gatd1, Mib2, Fhip2b, Tmem94, Lman2l,
Sergef, Cdk10, Tpra1, Dxo, Map2k5, Dut, Anks3
